Plectreurys tristis: curated Gene Ontology annotations
Source: UniProt-GOA
Evidence codes: EXP inferred from experiment

extracellular region (cellular component, GO:0005576)
- P36984 (U1-plectoxin-Pt1b): located in, EXP PMID:8157635
- P36988 (U1-plectoxin-Pt1f): located in, EXP PMID:8157635
- P36986 (U1-plectoxin-Pt1d): located in, EXP PMID:8157635
- P36987 (U1-plectoxin-Pt1e): located in, EXP PMID:8157635
- P36983 (U1-plectoxin-Pt1a): located in, EXP PMID:8157635
- P0DL38 (Delta/omega-plectoxin-Pt1a): located in, EXP PMID:23691198
- P36985 (U1-plectoxin-Pt1c): located in, EXP PMID:8157635
